Niemann-pick disease type c
Homo sapiens, miEAA, MNDR precursor

microRNAs (48):
hsa-mir-10b, hsa-mir-532, hsa-mir-30b, hsa-mir-140, hsa-mir-210, hsa-mir-331, hsa-mir-221, hsa-mir-19a, hsa-mir-425, hsa-mir-29a, hsa-mir-99a, hsa-mir-130a, hsa-mir-432, hsa-mir-20a, hsa-mir-23a, hsa-mir-30e, hsa-mir-130b, hsa-mir-126, hsa-mir-127, hsa-mir-30a, hsa-mir-411, hsa-mir-15b, hsa-mir-382, hsa-mir-152, hsa-mir-296,
hsa-mir-196b, hsa-mir-10a, hsa-let-7b, hsa-mir-100, hsa-mir-22, hsa-mir-29c, hsa-mir-155, hsa-let-7c, hsa-mir-134, hsa-mir-199b, hsa-mir-222, hsa-mir-299, hsa-mir-98, hsa-let-7g, hsa-mir-143, hsa-mir-487b, hsa-mir-106b, hsa-mir-30d, hsa-mir-195, hsa-mir-26b, hsa-mir-34a, hsa-mir-31, hsa-mir-191
